small intestine
Rattus norvegicus, TISSUES (Jensen lab), experiments channel; confidence from 1 to 5

The part of the intestine that lies between the stomach and colon, consists of duodenum, jejunum, and ileum, secretes digestive enzymes, and is the chief site of the absorption of digested nutrients. The proximal portion of the intestine.

Identifier: BTO:0000651
Parent terms: part of intestine
Aspect: BrendaTissueOBO

Genes annotated directly: confidence 2, Array (636):
Scd, Mtfr2, Tra2b, Map1lc3a, Nlrp6, Marcks, Gpt, Tmsb10, Tbk1, Txnl1, Fkbp2, Dpyd, Got1, Zfp706, Chordc1, Copz1, Papola, Nr1d2, App, Fnta, Tpp2, Acy1, Akr1b1, Slc25a3, Tkt,
Stx5, Adipor2, Gdi2, Psme2, Hspb1, Gng10, Rab10, Ezr, Cept1, Ap2m1, Ggh, Ndufa5, Fmc1, Eed, Slc25a1, Slc25a11, Igfbp3, Muc2, Hmgb1-2, Washc3, Scfd1, Tpm2, Gabarap, Higd2a, Sdha,
Srsf11, Psma7, Rpn1, Etfdh, Anxa2, Furin, Sfpq, Auh, Psap, Il18, Slc5a1, Rac1, Cth, Fkbp4, Gpx4, Sdc4, Sgk1, Glod4, Ifitm3, Cd82, Sec62, Ywhaq, Calu, Hdac2, Cdc34,
Anxa5, Prpsap1, Ppm1a, Ap1s3, Timm17a, Acadl, Ipo7, Edf1, Slc30a4, Nae1, Hnrnpu, Akr1c14, Sdc1, Napa, Calr, Nfe2l2, Xdh, Hadha, Psma6, Ctsd, Cdc42, Gsta1, Grina, Tpd52, Amfr,
Epb41l4b, Arg2, Cyp3a18, Park7, Dut, Smc4, Mmadhc, Nckap1, Txnrd1, Ptgr1, Pgrmc1, Hook1, Abcd3, Hnrnpk, Aldh3a2, Dhx9, Reg1a, Dhcr7, Ube2a, Eloc, Arpc1b, Rnh1, Ppa2, Efemp1, Pnlip,
Uqcc4, Rfc4, Fam162a, Rpl29, Naa20, Pla2g2a, Arf1, Ugdh, Dlst, Naaladl1, Pfkp, Ptbp3, Cxcl14, Ptprf, Gsta4, Snf8, Pkm, Hpgd, Otc, Dync1li2, Pcyt2, Serinc3, Comt, Mrpl3, Sod1,
Bud31, Tmigd1, Ywhah, Errfi1, Cpt1a, Csnk2b, Aifm1, Acadm, Gnl3, C1qb, Sult1b1, Celf1, Ctsl, Ctsc, Ap2s1, Eci1, Psmd4, Ppm1b, Pdcd10, Becn1, Hsd17b2, Fabp4, Cd81, Tkfc, Enpp3,
Pebp1, Psmb5, Aldh2, Col1a1, Copb1, Id2, Mrfap1, Tecr, Ccl2, Esrra, Sdcbp, Psma3, Atp1b3, Arf4, Hspa5, Atp6v1a, Plpp1, Hmga1, Fbp1, Azin1, Snap23, Rpa3, Dynlrb1, Krt18, Psmc2,
Akr1a1, Des, Ctss, Rpn2, Pcna, Uqcc2, Dars1, Eif2s1, Nnt, Vamp3, Prr13, Cpe, Ech1, Cat, Gip, Ube2i, Hnmt, Cd63, Ptprr, Fcgrt, Odc1, Brcc3, G3bp2, Idh1, Coxfa4,
Gsta3, Edem3, Mcpt1, Lcorl, Psma4, Degs2, Eif3m, Capn2, Scp2, Lrrc59, Mif, Tspan3, Hspa9, Egr1, Npm1, Snrpd3, Polr2f, Cabin1, Tmed10, Ccl11, Slc37a4, Ssb, Pitpna, Ifrd1, Lpl,
Vcp, Dnaja2, Gde1, Mprip, Anapc5, Got2, LOC100360507, Cyb5r3, Ppp1ca, Pdgfra, Rap1b, Dgka, Cand1, Btg2, Pmpcb, Clta, Gclm, Fkbp1a, Eif4h, Myh11, Use1, Ndufa8, Ptov1, Maoa, Bak1,
Stk24, Spr, Ndufv2, Tpm3, Slc13a1, Taf10, Epcam, Rplp0, Grn, Txnip, Dlat, Tprg1l, Bad, Scarb1, Cyp51, Ndufs7, Ptp4a2, Aqp7, Ppp1cc, Col5a2, Phb2, Camk2d, Acat1, Hsd17b12, Cd47,
Pdlim1, Lgals9, Insig1, Actg2, Fdps, Zfp36l1, Add1, Hnrnpa1, Psma5, Flot1, H2az1, Lamp1, Morf4l2, Slc3a2, Csrp1, Rab28, Lypla1, Arf6, Ube2b, Cyp4f1, Col3a1, Por, Rchy1, Cct3, Postn,
Ywhae, Arf5, Itm2b, Tomm6, Lamp2, Plekha1, Polr1d, Sec61b, Matr3, Itgb1, Cript, Fis1, Aplp2, Ctdsp1, Dnajb1, Ndufb10, Tspo, Dpep1, Ralbp1, Rbbp7, Alas1, Stx12, Pdhb, Sec11a, Galnt6,
Cmtm6, Tmpo, Bnip3l, Ndufb3, Tufm, Polr2g, Ralb, Prdx6, Ndufa9, Nup58, Slc35b1, Ssbp1, Alpi, Slc28a2, Vps29, Rpl18, Echs1, Pnrc1, B4galt6, Mgst2, Ppip5k2, Lct, Sri, Ndufc2, Mrps31,
Atp5mc2, Aqp1, Ms4a8, Ncoa4, Cr1l, Man1a1, Decr1, Alb, Nucleolin, Fbp2, Fdx1, Rheb, C17h5orf24, Ndufa3, Papss2, Plpp2, Slc12a2, Igf1, Tle5, Cnpy2, Gabarapl2, Id3, Mapk3, Slc4a7, Ndufb2,
Psmb3, Xpnpep1, Chmp2a, Ubqln1, Ocln, Cldn3, Cgref1, Coro1a, Tmbim6, Gadd45a, Ahnak, Psma1, Cbfb, Pttg1ip, Pdia3, Erp29, Maea, Eif5, Jun, Ptms, Trim63, Rack1-2, Cdc37, RT1-Da, Apoe,
Arl1, Msmo1, Ppp2r2a, Pnrc2, Sec31a, Cds1, Mapk6, Ctsb, Ppib, Ctbp1, Gnb1, Ciao2b, Hadhb, Pld1, Serp1, Micos13, Elovl5, Cd9, Mgat2, Zfand6, Acox1, Cnn1, Top2a, Hmgb2, Atp6v1f,
Reg3g, Ivd, Stmn1, Irf1, Maf, Mep1b, Naca, Dad1, Vmp1, Plin2, Idh3g, Higd1a, Cyp1a1, Ndufs4, Pdia6, Ybx3, Slc4a2, Hba-a2, Tagln, Pawr, Acaa2, Hdlbp, Rtcb, Neurl3, Capza2,
Ndufs8, Mt2, Grpel1, Rpl14, Acsl3, Slc2a2, Ddx39b, Gpd2, Twf1, C1qbp, Kiaa0930, Hmgcl, Gstp1, Ndufb6, Myl12b, Cdk5rap3, Acly, Nudt4, Glul, Nme2, Psmb1, Qdpr, Cd48, Nptx2, Akp3,
Gnai2, Atp6v0c, Prkcd, Enpp2, Aprt, Tuba1a, Ppp2ca, Ubxn1, Ddt, Uqcrc2, Psmb8, Psmb6, Eef2, Ndufb11, Mapkapk3, Ccnl1, Acot7, Slc2a5, Plaat3, Akr7a2, Mat2a, Tvp23b, Serbp1, Ugt2b35, Abracl,
Tjp1, Dpp4, LOC100911361, Ggt1, Prdx3, Srsf2, Cubn, Atp2a2, Tex261, Elob, Dnajc5, Cyba, Ptprc, Apeh, Ppdpf, Lum, Adh4, Ca2, Txn2, Srsf5, Dync1i2, Plb1, Fam111a, Copb2, Sparcl1,
Iqgap2, Tmem120a, Cox7a2l, Casp3, Litaf, Vim, Nedd8, Anpep, Hmgcs1, Pam, Hsd17b4, Eif4a2, Anxa1, Anxa4, Cyp2b2, Ybx1-ps3, Mvp, Ucp2, Lipa, Dnaja1, Idh2, Prdx2, Dnpep, Mtarc2, Ppp2cb,
Hsd17b10, Rsad2, Slc3a1, Akr7a3, Rhoa, Dynlt1, Amy2a3, Bpnt1, Hmbs, Psmb9, Timp2, Btg1, Myl9, Hnrnpf, Cyp17a1, Fdft1, Psmc1, Eef1g, Mme, Pafah1b1, C1r, Tbc1d23, Sfxn1, Bloc1s2, RT1-Ba,
Eif4e, Rab11b, Ndufb5, Dhfr, mt-Nd5, C1s, Mrpl13, Macroh2a1, Pomp, Taldo1, Csde1, Eif3b, Aph1a, Tmem47, Ap2b1, Hprt1, Atp6v1d, F2r, Gch1, Tmed2, Mgat1, Uba52, Ywhab, Pdha1, Ppp2r5a,
Mmp10, Ces1d, Slc16a1, Gnb2, Psmb2, Slc25a10, Reg3b, Raf1, Slc15a1, Vat1, Psmd1

Genes annotated directly: confidence 1, Array (1090):
Aagab, Abat, Abcc2, Abcc9, Abhd13, Abhd14b, Acaa1a, Acads, Acadvl, Acat2, Ache, Aco1, Acp5, Acsl1, Acsl4, Actn4, Acvr2a, Acvr2b, Adam17, Adap1, Add3, Adgrl2, Adissp, Adk, Adprh,
Aftph, Agrn, Agt, Agtr1a, Agtr1b, Agxt, Ahcy, Aif1, Ak2, Ak3, Akap1, Akap12, Akap8, Akip1, Akr1c12, Akt1, Aktip, Alad, Alcam, Aldh1a1, Aldh7a1, Alg10, Alox15, Alpl, Amacr,
Amd1, Ank3, Ankfy1, Ankib1, Anp32a, Anxa6, Aoc1, Aopep, Ap1b1, Ap1s1, Ap2a2, Ap3m1, Apba3, Apbb1, Apex1, Apobec1, Aqp3, Aqr, Areg, Arfgap1, Arfgap2, Arfrp1, Arhgap1, Arl3, Arl4a,
Arl5a, Arl6ip4, Arl6ip6, Arpc4, Arpc5l, Arrdc1, Art2b, Asah1, Asnsd1, Ate1, Atf3, Atg16l1, Atosb, Atp13a1, Atp1a2, Atp2a3, Atp2b1, Atp2c1, Atp6ap1, Atp6v0a1, Atp6v1c1, Atp9a, Atrn, Atxn3, B3galt5,
Bacc1, Bag6, Bcar1, Bckdha, Bcl2l1, Bdh1, Bdnf, Bet1, Bet1l, Bex3, Bgn, Bicd2, Bin1, Blmh, Blvra, Bmal1, Bmp3, Bmpr1a, Bmyc, Boc, Bpifa2f, Bst1, Btg3, Bub1b, C19h19orf53,
C4h2orf68, C5h1orf210, C8h15orf61, C9h2orf69, C9h6orf141, Ca4, Cacna1a, Cacna1d, Camk1, Camk2b, Cap1, Capg, Capza1, Casp2, Casp6, Cast, Casz1, Cavin3, Ccdc124, Cck, Ccl20, Ccl5, Ccnb1, Ccnd1, Ccnd2,
Ccnd3, Ccndbp1, Ccne1, Ccng1, Cd3g, Cd44, Cd53, Cd55, Cd59b, Cd79b, Cdc123, Cdc42ep3, Cdc5l, Cdh22, Cdipt, Cdk1, Cdk13, Cdk16, Cdk17, Cdk4, Cdo1, Cebpb, Cfd, Cfp, Chd2,
Chgb, Chka, Chkb, Chmp1a, Chn2, Ciao1, Cipc, Cited2, Clcn3, Clns1a, Clpb, Cltb, Clu, Cluh, Cngb1, Cnksr2, Cnksr3, Cnn3, Cnnm4, Cnot2, Cnp, Cnppd1, Cnrip1, Col1a2, Col4a5,
Cops7a, Cops8, Coq3, Cox4i2, Cox6c, Coxfa4l2, Cp, Cpa3, Cpb1, Cpq, Cpsf3, Cpsf4, Cpsf7, Cpt2, Cptp, Crem, Crip2, Crot, Crp, Cryab, Crygd, Cs, Csnk1a1, Csnk1d, Csnk2a1,
Csrp2, Ctbs, Ctps2, Ctsh, Cuta, Cx3cl1, Cxcl13, Cxcr4, Cyb5b, Cyp1b1, Cyp27a1, Cyp2d4, Cyp4a1, Cyp4b1, Cyp4f5, Cyp4f6, Cyth2, Dact2, Dapk2, Dapk3, Dbn1, Dbnl, Dbp, Dcaf6, Dctn1,
Ddc, Ddost, Ddrgk1, Ddx21, Ddx39a, Ddx46, Ddx50, Deaf1, Dgkz, Dglucy, Dhrs7b, Dhx36, Dis3l2, Dkc1, Dlg1, Dlgap4, Dnaja3, Dnaja4, Dnajb5, Dnajb9, Dnase1l3, Dnm1l, Dnm2, Dock9, Dpf1,
Dpm2, Dpp3, Drd3, Dtd1, Dusp1, Dusp6, Dync1h1, Dyrk1a, Eaf1, Ece1, Ednrb, Efna1, Eftud2, Egln3, Ehhadh, Ehmt2, Eid1, Eif2ak2, Eif2ak3, Eif2b1, Eif2b3, Eif2b4, Eif2b5, Eif2s3, Eif3d,
Eif4e2, Eif4ebp1, Eif5b, Emb, Emc8, Emd, Endod1, ENSRNOP00000051312, Ephx1, Ephx2, Ercc1, Ergic1, Ero1b, Espn, Exoc3, F1LME6_RAT, F1M7Z6_RAT, Faah, Fabp5, Fam135a, Fam241b, Fam32a, Fance, Fasn, Fbxo22,
Fbxo38, Fbxw5, Fcgr2a, Fer, Fga, Fhip2b, Fhl2, Fkbp3, Flnc, Flot2, Fn1, Fntb, Fos, Fosl2, Foxk2, Frk, Fryl, Fuca1, Fut1, Fut2, Fxyd1, Fzd1, G6pc1, G6pd, Gaa,
Gabbr1, Gabrd, Gabrg2, Gak, Gal, Gale, Gamt, Gas6, Gas7, Gata4, Gcg, Gchfr, Gcnt3, Gfap, Gfer, Gfm1, Ggcx, Ghr, Ghrh, Ginm1, Gipc1, Git1, Gjb2, Glg1, Glra1,
Gls, Gng8, Gnpat, Gnptg, Gnrh1, Gns, Golgb1, Gon7, Gosr1, Gosr2, Gpalpp1, Gpam, Gpc3, Gpr15lg, Gpr161, Gps1, Gramd4, Grb2, Gria1, Gria2, Gria4, Grin1, Grin2c, Grip2, Grk2,
Grk6, Gse1, Gsk3a, Gsk3b, Gsr, Gss, Gstk1, Gstm1, Gstm3-2, Gstt2, Gtf2b, Gtf2f2, Gtf3c1, Gucy1a1, Gucy1b1, Gucy2c, Guk1, Gyg1, Gzmbl2, H2ax, Hacd3, Hagh, Hax1, Hbp1, Hdhd2,
Heatr5a, Hes1, Hgs, Hiat1-ps1, Hibadh, Hikeshi, Hist1h2af, Hivep2, Hmgcr, Hmgcs2, Hmox2, Hnf1a, Hnf4a, Hnrnpd, Homer1, Hpgds, Hras, Hsd11b1, Hsd17b6, Hsd17b8, Hsd3b7, Hsf1, Hspa1b, Hspa4, Hspb6,
Hsph1, Htr3a, Huwe1, Hyal2, Hyou1, Id1, Ide, Idi1, Ifitm10, Ifngr1, Igbp1, Igf2, Igf2r, Igfbp2, Igfbp6, IGHG1_RAT, Il12b, Il13, Il15, Il1b, Il33, Il4r, Il6r, Ilkap, Imp3,
Impa1, Inf2, Ing4, Ino80e, Ins2, Irf3, Irf7, Irf8, Isoc2b, Itga7, Itgae, Itgb4, Itgb7, Itpka, Itpr1, Itpr3, Jag1, Jak2, Jtb, Junb, Jup, Kars1, Kcna5, Kcnd3, Kcnh3,
Kcnk5, Kctd13, Kctd20, Khdrbs1, Khk, Kif13a, Klc1, Klf10, Klf6, Klf9, Kras, Krt10, Krtcap2, Kxd1, Kyat1, Lad1, Ldhb, Ldhd, Lemd2, Lep, Lgals1, Lgals3bp, Lhcgr, Lims1, Lin7a,
Lmna, LOC100909593, LOC102546572, LOC103690022, Lox, Loxl1, Lpar1, Lrpap1, Lss, Ltbp1, Lxn, Lyn, Lysmd4, M0RCC9_RAT, Mafk, Mag, Magt1, Man2b1, Man2c1, Manea, Maob, Map1a, Map1b, Map1lc3b, Map2,
Map2k1, Map2k5, Map4k1, Map6, Mapk14, Mapk8ip1, Mapk9, Mapre1, Mapt, Marchf8, Mbtps2, Mcm5, Mcm6, Mcpt1l1, Mcpt8, Mcrs1, Mdfic, Mdm2, Mecr, Med1, Med13l, Med6, Metrnl, Mfge8, Mfsd12,
Mfsd6, Mgp, Mims1, Minpp1, Mkrn2os, Mllt3, Mlst8, Mmrn1, Mms19, Mogs, Mpi, Mpv17l, Mrpl11, Mrpl23, Mrpl24, Mrpl38, Mrpl40, Mrpl44, Mrpl45, Mrpl50, Mrpl58, Mrps11, Mrps14, Mrps6, Msh2,
mt-Nd6, Mtdh, Mtfr1, Mthfd1, Mtmr10, Mtor, Mxi1, Myadm, Mybbp1a, Myc, Mydgf, Myh3, Mylk2, Myo1e, Myo5b, Naa15, Naga, Nalcn, Nap1l1, Nap1l4, Nat1, Nat2, Nbl1, Ncam1, Ncaph2,
Ncbp2, Ndrg3, Ndrg4, Ndufaf3, Nectin1, Nedd4, Nefh, Nek7, Nek9, Nenf, Nexn, Nf1, Nfia, Nfib, Nfix, Nfkb1, Nfkbia, Nfyb, Nfyc, Nkapd1, Nkiras2, Nktr, Nme1, Nme4, Nmt1,
Nolc1, Nos3, Npepps, Nphp1, Nptn, Npy, Nqo1, Nr1h2, Nr1h3, Nr2f6, Nr3c1-2, Nr3c2, Nras, Nrbp1, Nrg1, Nsfl1c, Nsg1, Ntf3, Nucb1, Nudc, Nup153, Nup62, Nup88, Nup98, Nxf1,
Opa1, Ormdl2, Ormdl3, Oxnad1, P2rx2, Pacs1, Pafah1b2, Pafah1b3, Paip1, Pak1, Papss1, Paqr3, Parp1, Parp2, Paxx, Pc, Pcbd1, Pcbp4, Pck1, Pcm1, Pcmt1, Pcmtd1, Pcmtd2, Pcolce, Pcp4,
Pcsk6, Pcsk7, Pctp, Pdap1, Pdcd2, Pdcl, Pde2a, Pde4a, Pde4b, Pdia4, Pdk2, Pdlim3, Pdp1, Pdyn, Pdzd11, Pdzk1, Per2, Pex14, Pex2, Pex6, Pfkfb1, Pfkfb2, Pfkm, Pggt1b, Phactr4,
Phax, Phb1, Phf20, Phgdh, Phldb1, Phrf1, Pi4ka, Pi4kb, Picalm, Pigf, Pin1, Pip4k2c, Pip4p1, Pisd, Pitpnb, Pja2, Pkia, Pkib, Pklr, Pkn1, Plaa, Plat, Plcb3, Plcg1, Plec,
Plekhm2, Plekho1, Plod3, Plpp3, Plrg1, Pmepa1, Pmpca, Pnck, Pnn, Pnoc, Pnpo, Polb, Pold3, Polr3k, Ppard, Ppid, Ppif, Ppil3, Ppox, Ppp1r12a, Ppp1r2, Ppp2r1a, Ppp2r3a, Ppp3ca, Ppp3r1,
Ppp5c, Ppp6c, Ppt1, Ppt2, Prim1, Prkaca, Prkacb, Prkar1a, Prkar1b, Prkar2b, Prkcb, Prkcz, Prkg2, Prlr, Prmt1, Prmt7, Prnp, Pros1, Prpsap2, Prss1, Prss35, Prss8, Psat1, Psmc3, Psmc4,
Psmc5, Psmd11, Psmd13, Psmd2, Psme4, Ptbp1, Pten, Ptgir, Ptgs1, Ptk2, Ptk2b, Ptn, Ptpmt1, Ptpn1, Ptpn2, Ptpn23, Ptpn6, Ptpra, Ptprh, Ptprs, Pttg1, Purb, Pxn, Pygb, Pygm,
Rab14, Rab33b, Rab3b, Rab3ip, Rab4b, Rab5b, Rab6a, Rab7a, Rab8a, Rabac1, Rabep1, Rabgap1l, Rabggtb, Rad23a, Rala, Ralgapa1, Ralgds, Rara, Rb1, Rbck1, Rbm10, Rbmx, Rbp4, Rbpms, Rcn2,
Rcn3, Resp18, Rfk, Rfx5, Rhno1, Rhob, Rhoc, Ric8a, Rictor, Rida, Ripk3, Rnf130, Rnmt, Rnpep, Rock2, Rph3al, Rpl30, Rpp21, Rprd2, Rps6kb1, Rraga, Rrbp1, RT1-S3, Ryk, S100a1,
S100a4, Safb, Samd1, Sart1, Sart3, Scamp1, Scamp2, Scarb2, Scg2, Sdhaf2, Sds, Selenow-2, Serinc5, Serpina1, Serpinb9, Serpinh1, Set, Sftpb, Sfxn3, Sh2b1, Sh3kbp1, Sigmar1, Sik2, Sin3b, Sirt2,
Sirt7, Skic8, Slbp, Slc11a2, Slc12a4, Slc13a2, Slc16a3, Slc1a3, Slc22a1, Slc22a18, Slc22a5, Slc25a14, Slc25a20, Slc25a4, Slc2a1, Slc41a2, Slc44a4, Slc5a6, Slc6a17, Slc6a8, Slc7a1, Slc8a1, Slc9a2, Slc9a3, Slco2a1,
Slfn2, Slfn5, Smad2, Smad4, Smarcb1, Smc1a, Smc3, Smn1, Snap25, Sncg, Snd1, Snrnp70, Snrpb, Snx4, Socs7, Sod2, Sorbs2, Sord, Sort1, Sos1, Sox13, Speg, Sprr1a, Sptan1, Sptlc1,
Sqle, Sqstm1, Srd5a1, Srgn, Sst, St13, St6gal1, Stard3, Stat1, Stip1, Stk25, Stk38, Stk39, Stmp1, Strn4, Stx8, Sult1a1, Sult2a1, Sumo1, Supt5h, Supv3l1, Svil, Svop, Sycn, Syngr2,
Synj1, Tac1, Taf6, Tagln3, Tango2, Tap2, Tars1, Tatdn2, Tbce, Tbp, Tc2n, Tcf21, Tcf3, Tcn2, Tcta, Tent4a, Tep1, Tf, Tfpi, Tfrc, Tgfbr3, Tgm4, Thra, Thrsp, Thy1,
Timm10b, Timm29, Timp1, Tjp2, Tln1, Tmem126b, Tmem183a, Tmem205, Tmem214, Tmem59, Tmem69, Tmem79, Tmt1b, Tmtc3, Tnfrsf21, Tnfsf13, Tnk2, Tnrc6b, Tns3, Tom1l2, Top1, Tor1aip1, Tpd52l2, Tpm4, Trap1,
Trappc1, Trappc10, Trappc6b, Treh, Trhr, Trib3, Trim3, Trim8, Tst, Ttr, Tuba4a, Tubb2b, Tubb4b, Tubb5, Txnrd2, Tyro3, Ubac2, Ube2g1, Ube2g2, Ube2j2, Ubr1, Ubr5, Ufsp2, Ugcg, Ugt1a1,
Ugt2b, Ulk2, Usf1, Uso1, Vamp5, Vcam1, Vcf1, Vdac1, Vegfa, Vezf1, Vhl, Vps26a, Vps33a, Vps33b, Vps4a, Wdfy1, Wdfy3, Wdr74, Wiz, Wsb2, Xrn2, Xtbd1, Yif1a, Ylpm1, Ythdc1,
Ythdf3, Ywhag, Zbtb38, Zc3h4, Zdhhc5, Zfp280d, Zfp326, Zfp36, Zfp386, Zfp622, Zftraf1, Zmym3, Zmym4, Znrf1, Zranb2

Genes annotated directly: confidence 0, Array (938):
A0A0G2JT44_RAT, A0A0G2K8X5_RAT, A2m, Aadat, Aatk, Abcb6, Abcc1, Abcc8, Abi2, Acot2, Acp2, Acp3, Acsm3, Actr2, Acvr1c, Adar, Adcy2, Adcy6, Adcyap1, Adcyap1r1, Adgrl1, Adgrl3, Adra2a, Aebp1, Afdn,
Afp, Aggf1, Agtr2, Ahr, Ahsg, Aimp2, Ak1, Akap11, Akr1c3l1, Akr1d1, Aldh1l1, Aldoc, Ambp, Amelx, Ampd1, Ampd3, Anapc15, Anapc16, Anapc4, Ankrd24, Anxa3, Anxa7, Ap3m2, Ap4s1, Apc,
Apmap, Apol3l1, Araf, Arc, Arf2, Arhgap25, Arhgap30, Arhgef4, Arhgef7, Arih2, Arl10, Arl2, Arnt, Arpp21, Arr3, Arrb2, Asf1b, Asgr1, Asic2, Asl, Asmt, Atf2, Atg13, Atp12a, Atp1a3,
Atp1b2, Atp2b2, Atp2b3, Atp2b4, Atp4a, Atp6v1b2, Avp, Avpr2, Azgp1, Azi2, B4galt1, Bckdhb, Bcl2, Bcl2l11, Bcl2l2, Begain, Bid, Bmp7, Bok, Bpifa2, Brap, Bud13, C1qc, C3, C4bpb,
C7h22orf23, C7h8orf33, C8b, Cabp1, Cacna1c, Cacna2d1, Cacnb2, Cadps, Calb1, Calca, Camk4, Camkk1, Camkv, Camlg, Capn1, Capn3, Capn8, Cav3, Cbfa2t2, Cblif, Cby1, Ccdc141, Ccdc88c, Cckar, Cckbr,
Ccn1, Ccnc, Cd1d1, Cd200, Cd247, Cd36, Cd38, Cd5, Cd52, Cd86, Cdc20, Cdc25b, Cdc42bpa, Cdc42bpb, Cdcp1, Cdh2, Cdh8, Cdk18, Cdk5, Cdk7, Cdkn1a, Cela1, Cela2a, Celf2, Celsr3,
Cenatac, Cenpw, Cep104, Ces1c, Cgm4, Cgrrf1, Champ1, Chchd1, Chchd6, Chd6, Chdh, Chga, Chn1, Chrm1, Chrm2, Chrm3, Chrm4, Chrm5, Chrna4, Chrna7, Chrnb4, Chst10, Cibar1, Cilk1, Cit,
Clba1, Clec9a, Clip2, Clps, Cma1, Cmc2, Cmss1, Cnga1, Cnga3, Cntfr, Cntn4, Cntnap1, Col11a1, Col12a1, Col8a1, Cox6a2, Cox8b, Cpa2, Cpd, Cpg1, Cplx1, Cpsf2, Cpt1b, Cpz, Creg1,
Crhbp, Crhr1, Crk, Crlf2, Crppa, Cryba1, Csad, Csdc2, Csn3, Csnk1g2, Cspg5, Cspp1, Cst8, Ctnnd2, Ctse, Cul2, Cuzd1, Cyp1a2, Cyp26b1, Cyp2b15, Cyp2b3, Cyp2c11, Cyp2c13, Cyp2c23, Cyp2c6,
Cyp2e1, Cyp2g1, Cyp4a8, Cyp7a1, Cyp7b1, Dao, Dcakd, Dclk1, Ddah1, Ddit3, Ddr2, Defb1, Dgcr6, Dgkg, Dgkh, Dlg2, Dlgap1, Dll1, Dmac2, Dnaaf9, Dnm1, Dnmt1, Dock8, Dpy19l1, Dpys,
Dpysl2, Dspp, Dus1l, Dusp5, Dync1i1, Dzip3, Ebp, Edn2, Eef2k, Egr4, Ehd4, Ehf, Eif2b2, Eif2d, Elavl4, Eno2, Enpep, Ensa, Entpd2, Epb41, Erbb3, Erbb4, Ets1, Eva1a, Evi5,
Evl, Exoc2, Exoc6, Exoc7, Exosc9, F10, F1LW26_RAT, F2, Fabp7, Fah, Fam216a, Farsa, Fas, Fblim1, Fbln5, Fbxo2, Fbxo21, Fbxo30, Fcer1a, Fdxr, Fen1, Fgb, Fgf9, Fgfbp3, Fgfr1,
Fgfr2, Fgg, Fggy, Fhip2a, Fkbp1b, Fmo1, Fmod, Fn3k, Folh1, Foxa3, Foxn3, Fra10ac1, Frmd5, Fshr, Fstl1, G0s2, Gabbr2, Gabra1, Gabra2, Gabra3, Gabra4, Gabra5, Gabrb2, Gabre, Galm,
Galnt1, Galnt5, Galt, Gata6, Gbp2, Gclc, Gdi1, Gfra2, Ghsr, Gja5, Gjb5, Gk, Glmn, Glp1r, Gmpr, Gna12, Gnao1, Gnat3, Gnaz, Gnb5, Gne, Gng7, Gnmt, Gnrhr, Gorasp1,
Gpc2, Gpc6, Gphn, Gpr176, Grb10, Grb14, Grhpr, Gria3, Grik2, Grik4, Grin2a, Grin3a, Grm1, Grm7, Grpca, Gskip, Gstm2, Hacl1, Hal, Hand2, Hbe2, Hck, Helz, Hfe, Hgf,
Hif1a, Hipk3, Hk1, Hk2, Hmox1, Homer2, Hpca, Hpcal1, Hpcal4, Hpd, Hs6st1, Hsd17b13, Hsd3b5, Hspa13, Htr2a, Htr2c, Htr4, Htr7, Htt, Ica1, Icam1, Ift25, Ift46, Igf1r, Igfbp5,
Igll1, Igsf6, Il10, Il1a, Il1r1, Il1rap, Il3, Il4, Il6, Il6st, Impa2, Ina, Inhba, Inpp4a, Insrr, Ints13, Ireb2, Irs2, Isl1, Itga1, Jag2, Jak1, Jund, Kalrn, Kat5,
Kbtbd12, Kcna1, Kcna2, Kcna4, Kcnab1, Kcnab2, Kcnc1, Kcnc2, Kcnc3, Kcnh2, Kcnj1, Kcnj11, Kcnj14, Kcnj15, Kcnj16, Kcnj3, Kcnj4, Kcnk1, Kcnk3, Kcnma1, Kcnmb1, Kcnn2, Kcnq3, Kdm3a, Kdr,
Kiaa0040, Kif3c, Kifc3, Kit, Kitlg, Klhdc3, Klhl22, Klrb1a, Kpnb1, L1cam, Lama3, Lamb2, Laptm4a, Lbh, Lbr, Lck, Ldb3, Lenep, Lepr, Lhb, Lig4, Limk1, Limk2, Lin7c, Lipc,
Lipe, Lman1, Lmnb1, LOC103689933, Lrch4, Lrfn4, Lrp2, Lrp3, Lta, Ly6c, Ly86, Lztr1, M0R6H0_RAT, Maco1, Mal, Man2a1, Map3k12, Map4k4, Mapk1, Mapk12, Mapk8ip2, Mapkapk2, Mark3, Max, Maz,
Mbl1, Med4, Met, Mgll, Mgmt, Mios, Mlh1, Mllt10, Mmp11, Mmp2, Mmp7, Mobp, Mphosph8, Mpst, Mras, Mrto4, Ms4a2, Msn, Mt3, Mta1, Mtpn, Mtr, Mtrf1l, Mvk, Mx2,
Mxd4, Mybph, Mycbp2, Myh7, Myh9, Myl1, Myl2, Myl7, Myog, Myrf, Myt1l, Ncs1, Ndn, Ndrg2, Ndufs1, Neo1, Neurod1, Nfasc, Ngfr, Ninj1, Nipbl, Nme6, Nmu, Nog, Nol3,
Nop58, Nos1, Nos1ap, Nos2, Notch1, Nppa, Nppc, Npr1, Npr2, Nptx1, Nr0b2, Nr1d1, Nr1h4, Nr2f1, Nr4a1, Nr4a2, Nr4a3, Nrdc, Nrp1, Nsdhl, Nsf, Nubpl, Nup50, Nup54, Nxt1,
Ola1, Olr1, Olr59, Oprm1, Or10al7, Or4c52, Osbpl2, Oxr1, P22k15, P2rx3, P2rx4, P2ry12, P4ha1, Pacsin2, Padi2, Padi4, Pak3, Palm2akap2, Patj, Pax4, Pbsn, Pcca, Pcsk2, Pcsk5, Pde1b,
Pde4d, Pde7a, Pdgfa, Pdhx, Pdlim5, Pdp2, Pdpk1, Pdpn, Pdzd4, Pea15, Pelo, Penk, Pet100, Pex11a, Pf4, Pfdn2, Pfkfb3, Pfkfb4, Pfkl, Pgap2, Pgr, Phaf1, Phf3, Phkg1, Pias2,
Pias3, Pigl, Pik3r1, Pik3r2, Pim3, Pip5k1c, Pitx2, Pla2g1b, Pla2g5, Plaur, Plcb1, Plcb4, Plcl1, Pld2, Plk4, Pln, Plp1, Polr3a, Pon1, Ppat, Ppp1r10, Ppp1r15a, Ppp1r16b, Ppp1r1a, Ppp1r21,
Ppp1r9b, Ppp2r2b, Ppp2r2c, Ppp3cb, Prdm2, Prim2, Prkaa2, Prkab1, Prkce, Prkcg, Prkd3, Prl, Prl8a4, Prl8a7, Prm3, Prodh2, Prpmp5, Prps2, Prss3, Prune2, Psen2, Psip1, Psmd10, Ptgds, Ptger3,
Ptgfr, Ptgfrn, Ptgr3, Ptgs2, Pth1r, Ptpn11, Ptpn21, Ptpn3, Ptpre, Ptprm, Ptpro, Ptprz1, Pts, Pxmp2, Pygl, Pzp2, Qpct, Rab11fip5, Rab12, Rab13, Rab38, Rab3c, Rab4a, Rab8b, Rabep2,
Rabif, Ranbp3, Rasa1, Rasa2, Rasgrp1, Rasl11a, Rasl11b, Rassf2, Rassf5, Rbfox2, Rbl2, Rbp1, Reln, Renbp, Ret, Rev1, Rfc1, Rgcc, Rgn, Rgs1, Rgs14, Rgs18, Rgs19, Rgs4, Rgs8,
Rhoxf5, Rnase3, Rnase4, Rnaseh2a, Rnf157, Rnf4, Rock1, Rom1, Rpap2, Rps6ka1, Rragb, Rsph1, RT1-M3-1, Rtn1, Rup2, Ruvbl1, Rxrg, S100b, S1pr1, Sack1f, Samd4b, Scaf1, Scaf4, Scaf8, Scfd2,
Scg5, Scgb1d2, Scgb1d4, Scn1b, Scn3a, Scn4a, Scn7a, Scn8a, Scn9a, Sdc2, Sdc3, Sell, Sema6b, Semg1, Serpinb5, Serping1, Serpini2, Sgk2, Sh2b3, Sh3gl1, Sh3gl2, Shank1, Shb, Shc2, Sipa1l1,
Sirpa, Skic2, Slc10a2, Slc12a7, Slc14a1, Slc14a2, Slc16a7, Slc17a1, Slc19a1, Slc1a1, Slc1a2, Slc1a6, Slc22a3, Slc23a3, Slc24a2, Slc25a17, Slc25a26, Slc25a30, Slc27a1, Slc27a2, Slc2a4, Slc34a1, Slc35a1, Slc37a1, Slc4a1,
Slc4a4, Slc6a20a, Slc6a3, Slc6a4, Slc6a5, Slc6a6, Slc6a9, Slc7a3, Slc7a5, Slc9a1, Slit1, Slk, Smad1, Smcp, Snap29, Sncb, Snn, Sod3, Spam1, Spink8, Spon1, Spp2, Sptbn2, Srd5a3, Srpk2,
Ss18, Ssrp1, St3gal2, St3gal5, St6galnac3, Stambp, Stat2, Stat5a, Stx1a, Stx1b, Stx4, Stx7, Suox, Svbp, Syk, Syn2, Syngr1, Syp, Sys1, Syt4, Syt5, Tacr3, Taf9b, Taok1, Tardbp,
Tbc1d2b, Tcf12, Tcf4, Tcp11l2, Tef, Tesc, Tg, Tgfb3, Tgoln2, Thop1, Tlcd5, Tle1, Tle4, Tmem101, Tmem255b, Tmem53, Tmod2, Tmsb15b2, Tnc, Tnfrsf1a, Tnni3, Tnr, Tns1, Tns2, Tp53,
Tpbpa, Tpo, Tpst2, Traf3ip2, Trappc14, Trappc3, Trh, Trim32, Trip10, Trpc1, Tshr, Tubg1, Tubgcp4, Tulp1, Txnl4b, Ube2q2, Ubtf, Uchl1, Uck2, Ucp3, Unc119, Unc50, Uox, Urgcp, Usp19,
Usp37, Vamp1, Vamp2, Vav2, Vegfb, Vip, Vipr1, Vom1r97, Vom2r53, Vom2r75, Vps39, Vps45, Vwf, Wasl, Wbp11-2, Wfdc1, Wipf3, Wt1, Xrcc5, Xylt2, Yipf3, Ykt6, Zc3hc1, Zcchc8, Zeb1,
Zfp111, Zfp148, Zfp180, Zfp423, Zfp426, Zfp455l1, Zfp580, Zfp692, Zfp775, Zhx2, Zmat3, Zswim8, Zup1

Genes annotated directly: confidence 3, Array (198):
mt-Nd1, Eef1a1, Calml4, Pgk1, Krt19, Ndufb9, Me1, Rplp2, Tff3, S100g, Etfa, Rpl26, Muc13, Tomm20, Atp5mc1, Oaz2, Krt8, Glud1, Bcl2l15, Ppial4d, Apoa4, Rps4x, Slc25a5, Atp5f1a, Tmsb4x,
Rpl27, Actc1, Mpc1, Fabp2, Cltc, Mtch2, Rpl4, Ndufa6, Cnbp, Apob, Cyc1, Fabp6, Rpl22, Defal1, Rps27l, Rps3, Prdx1, B2m, Rpl23, Dgat1, Rps23, Rpl8, Cdh17, Lgals4, Mdh1,
Calm1, Cps1, Rpl23a, Mgst1, Ppp1cb, Aldoa, Guca2b, Ndufc1, mt-Cytb, Mthfr, LOC102555453, Dbi, Bsg, Atp5f1d, Rab11a, Ywhaz, Cldn7, Rbp2, ENSRNOP00000040703, Rps16, Atp1a1, Rpl3, Gnas, Rpl18a, Rpl19,
Sub1, Cox7b, Atp5pd, Clrn3, Ddx3x, Rpl6-ps1, Gpx1, F1LVL9_RAT, Cox5a, Atp5pf, S100a10, Rps2, Dcn, Ndufb8, Cyp3a62, LOC100910336, Ldha, Cox6a1, Rps8, KACB_RAT, mt-Co2, Spint2, Rpl11, Rpl10a, Hsp90b1,
Zg16, Prap1, Rpl32, Canx, Rpl7a-2, Guca2a, Rpl24, Rpl37l1, Ckmt1, Apoa1, Rps6, Dnase1, Sem1, Oat, Rps3a, Pfn1, Atp5f1e, Mdh2, Rpl13a, LOC687780-2, Oaz1, Uqcrfs1, Rps15, Cox4i1, Ckb,
Tspan8, Rpl31, Eif4g2, Cox8a, Suclg1, Cyb5a, Lgals3, Atp5if1, Hspd1, Rps25, Ptma, Si, Rps18, Rpl36, Rpl15, Rps11, Atp1b1, Actb, Mgst3, Rps13, Gsto1, Rpl35, Pigr, Rps5, Cd24,
Hbb-b1, Ratnp-3b, Ssr4, Psma2, Apoc3, Rpl27a, Krt20, Fabp1, Pgam1, Rpl5, Tpm1, Mep1a, mt-Nd4, Cd74, Cycs-ps9, Rpl9, Myl12a, Map2k2, Hnrnpa2b1, Gapdh, Clca4, Eno1, Acsl5, Aldob, Lta4h,
Churc1, Sparc, Hspe1, Psmb4, Cst3, Hsp90ab1, Pmp22, Atp5po, mt-Co1, P4hb, Rps7, Klf4, Casp1, Ssr3, mt-Nd2, Cox5b, Atp5f1b, Psme1, Tsc22d1, Cstb, Rpsa, Rpl17-2, Rpl13
